# UAGUGCA

Organism: Homo sapiens
Source: miEAA, miRBase Seed family mature

microRNAs (1):
hsa-miR-4671-3p
